cfa-miR-872
Canis lupus familiaris, miRDB v6.0

Method: targets predicted by MirTarget, scored from 50 to 100; a score above 80 is most likely real

Predicted targets, score 80 to 90 (12):
- BAMBI (BMP and activin membrane bound inhibitor)
- DCAF6 (DDB1 and CUL4 associated factor 6)
- PPP4R3A (protein phosphatase 4 regulatory subunit 3A)
- CDH20 (cadherin 20)
- IGF2BP3 (insulin like growth factor 2 mRNA binding protein 3)
- TAOK1 (TAO kinase 1)
- VPS35 (VPS35 retromer complex component)
- NEXMIF (neurite extension and migration factor)
- CAGE1 (cancer antigen 1)
- HNRNPR (heterogeneous nuclear ribonucleoprotein R)
- GATM (glycine amidinotransferase)
- MYZAP (myocardial zonula adherens protein)

Predicted targets, score 90 to 100 (8):
ASAP2 CUL2 MLH3 PCNA AQP9 APPL2 GALNT13 HDHD2

Transcript models since retired from RefSeq, score 80 or more (34):
- XM_005620290
- XM_005621310
- XM_005621311
- XM_005621312
- XM_005622836
- XM_005625956
- XM_005633338
- XM_005634785
- XM_005637851
- XM_005638154
- XM_005638323
- XM_005640183
- XM_005641507
- XM_014108337
- XM_014108893
- XM_014109189
- XM_014110799
- XM_014111216
- XM_014111217
- XM_014111218
- XM_014111856
- XM_014111857
- XM_014113087
- XM_014115012
- XM_014116072
- XM_014116073
- XM_014119198
- XM_014119210
- XM_014120346
- XM_014121377
- XM_533278
- XM_536091
- XM_539528
- XM_846088
